vitamin D metabolic process
Canis lupus familiaris, Gene Ontology annotations

The chemical reactions and pathways involving vitamin D, any of a group of related, fat-soluble compounds that are derived from delta-5,7 steroids and play a central role in calcium metabolism. Specific forms of vitamin D include calciferol (ergocalciferol; vitamin D2) and cholecalciferol (calciol; vitamin D3).

Identifier: GO:0042359
Synonyms: vitamin D metabolism
Parent terms: is a steroid metabolic process
Child terms with annotated genes: vitamin D biosynthetic process (2); vitamin D catabolic process (2)
Aspect: biological process
Evidence codes: IBA biological aspect of ancestor; IEA electronic annotation

Genes annotated directly (3):
- CYP1A1 (cytochrome P450 family 1 subfamily A member 1): involved in, IEA
- CYP27B1 (cytochrome P450 family 27 subfamily B member 1): involved in, IEA
- LOC119865014 (vitamin D 25-hydroxylase): involved in, IBA

Further genes annotated to more specific terms (1):
- FGF23 (fibroblast growth factor 23)
